Relations of Homo sapiens CPNE2 in curated interaction databases, through Pathway Commons

CPNE2 interacts with ACTB (BioGRID/HPRD) [PMID 12522145]; AFDN (IntAct/BioGRID) [PMID 28514442, 33961781]; ANAPC13 (BioGRID) [PMID 33961781]; ANLN (BioGRID) [PMID 33961781]; ANXA7 (IntAct/BioGRID) [PMID 21900206]; BAG3 (BioGRID) [PMID 23824909]; BCOR (HPRD) [PMID 12522145]; BVES (BioGRID) [PMID 33961781]; CDKN1A (IntAct/BioGRID) [PMID 21900206]; CERS2 (BioGRID) [PMID 33961781]; CFTR (IntAct) [PMID 31324722]; CNTNAP3 (BioGRID) [PMID 33961781]; COPS5 (IntAct/BioGRID) [PMID 21145461]; CPSF7 (BioGRID) [PMID 35831314]; CT55 (IntAct/BioGRID) [PMID 32296183]; DDI2 (IntAct/BioGRID) [PMID 28514442, 33961781]; DDX39A (BioGRID) [PMID 35831314]; DMAP1 (BioGRID) [PMID 33961781]; DNM1L (IntAct/BioGRID) [PMID 28514442, 33961781]; EBF3 (IntAct/BioGRID) [PMID 28514442, 33961781]; ECH1 (IntAct) [PMID 29426014]; EFHC2 (IntAct/BioGRID) [PMID 32296183]; EIF3A (IntAct/BioGRID) [PMID 28514442, 33961781]; EIF3H (IntAct/BioGRID) [PMID 28514442, 33961781]; EWSR1 (BioGRID) [PMID 35271311].
CPNE2 interacts with FRMPD2 (BioGRID) [PMID 33961781]; GBP7 (IntAct/BioGRID) [PMID 32296183]; HDGF (IntAct/BioGRID) [PMID 28514442, 33961781]; HIP1 (IntAct/BioGRID) [PMID 28514442, 33961781]; HSPB8 (BioGRID) [PMID 33961781]; IKBKG (IntAct/BioGRID) [PMID 20098747]; INTS3 (IntAct/BioGRID) [PMID 28514442, 33961781]; JUN (IntAct) [PMID 25609649]; KATNBL1 (IntAct/BioGRID) [PMID 32296183]; LNX1 (IntAct/BioGRID) [PMID 25416956]; MCM2 (BioGRID) [PMID 25963833]; MCM7 (BioGRID) [PMID 33961781]; MEI4 (IntAct/BioGRID) [PMID 32296183]; MEOX2 (BioGRID) [PMID 32296183]; MYC (BioGRID) [PMID 35013218]; MYCBP (HPRD) [PMID 12522145]; MYCN (BioGRID) [PMID 35013218]; MYZAP (BioGRID) [PMID 28514442, 33961781]; NCKIPSD (IntAct/BioGRID) [PMID 32296183]; NEK1 (IntAct/BioGRID) [PMID 28514442, 33961781]; NEK3 (IntAct/BioGRID) [PMID 28514442, 33961781]; NOC2L (IntAct/BioGRID) [PMID 28514442, 33961781]; NUP54 (IntAct/BioGRID) [PMID 28514442, 33961781]; NUP58 (IntAct/BioGRID) [PMID 28514442, 33961781]; NUP62 (IntAct/BioGRID) [PMID 28514442].
CPNE2 interacts with OSBPL3 (IntAct/BioGRID) [PMID 28514442, 33961781]; PDCD6 (HPRD) [PMID 12522145]; PIBF1 (IntAct/BioGRID) [PMID 28514442, 33961781]; PICK1 (IntAct/BioGRID) [PMID 32296183]; PIGK (BioGRID) [PMID 33961781]; POLR2A (IntAct/BioGRID) [PMID 28514442, 33961781]; POLR2B (IntAct/BioGRID) [PMID 28514442]; POLR2D (IntAct/BioGRID) [PMID 28514442, 33961781]; POLR2I (IntAct/BioGRID) [PMID 28514442]; POLR2J (IntAct/BioGRID) [PMID 28514442, 33961781]; POLR2M (IntAct/BioGRID) [PMID 28514442, 33961781]; PPP5C (HPRD) [PMID 12522145]; PRDM15 (BioGRID) [PMID 35831314]; RABEP2 (IntAct/BioGRID) [PMID 28514442, 33961781]; RABGEF1 (IntAct/BioGRID) [PMID 28514442, 33961781]; RALBP1 (HPRD) [PMID 12522145]; RBM47 (BioGRID) [PMID 33961781]; RDX (HPRD) [PMID 12522145]; REL (IntAct/BioGRID) [PMID 25416956, 32296183]; RNF138 (IntAct/BioGRID) [PMID 28514442]; RPAP2 (IntAct/BioGRID) [PMID 28514442, 33961781]; RPN2 (BioGRID) [PMID 36168628]; S100A16 (BioGRID) [PMID 22939629]; SEC23B (BioGRID) [PMID 26344197]; SEPTIN9 (BioGRID) [PMID 30975701].
CPNE2 interacts with SERBP1 (BioGRID) [PMID 33961781]; SKIL (HPRD) [PMID 12522145]; SORBS3 (IntAct/BioGRID) [PMID 25416956, 32296183]; SUPT5H (IntAct/BioGRID) [PMID 28514442]; SYNC (BioGRID) [PMID 33961781]; TCF4 (IntAct/BioGRID) [PMID 32296183]; TERF2IP (IntAct/BioGRID) [PMID 21044950]; TFCP2 (BioGRID) [PMID 31501420]; THAP4 (IntAct/BioGRID) [PMID 32296183, 33961781]; TMEM185A (IntAct/BioGRID) [PMID 26186194, 28514442, 33961781]; TNIP2 (BioGRID) [PMID 27609421]; TRIM27 (IntAct/BioGRID) [PMID 21516116, 25416956, 32296183]; TRIM67 (BioGRID) [PMID 36215168]; TXLNA (IntAct/BioGRID) [PMID 28514442, 33961781]; TXLNG (IntAct/BioGRID) [PMID 28514442, 33961781]; UBA3 (IntAct/BioGRID) [PMID 25416956, 32296183]; UBE2A (BioGRID) [PMID 28031328]; UBE2M (HPRD) [PMID 12522145]; USP24 (IntAct/BioGRID) [PMID 28514442, 33961781]; USP9X (BioGRID) [PMID 33961781]; YAP1 (BioGRID) [PMID 31501420]; ZCCHC7 (BioGRID) [PMID 33961781]; ZDBF2 (IntAct/BioGRID) [PMID 28514442, 33961781]; ZDHHC23 (BioGRID) [PMID 33961781]; ZNF317 (BioGRID) [PMID 33961781].
CPNE2 interacts with ZNF318 (IntAct/BioGRID) [PMID 28514442, 33961781].